GO term: peptidyl-lysine dimethylation
Species: Xenopus tropicalis
Database: Gene Ontology annotations
Description: The methylation of peptidyl-lysine to form peptidyl-N6,N6-dimethyl-L-lysine.
Identifier: GO:0018027
Parent terms: is a peptidyl-lysine methylation
Aspect: biological process
Evidence codes: ISS sequence or structural similarity

Genes annotated directly (1):
- setd7 (SET domain containing (lysine methyltransferase) 7): acts upstream of or within, ISS
